# mitotic cytokinesis

Organism: Homo sapiens
Source: miEAA, miRPathDB GO Biological process mature

microRNAs (9):
- hsa-miR-19a-3p
- hsa-miR-192-5p
- hsa-miR-215-5p
- hsa-miR-223-3p
- hsa-miR-210-3p
- hsa-miR-432-5p
- hsa-miR-133b
- hsa-miR-19b-3p
- hsa-miR-132-3p
